Organism: Bos taurus
Source: Gene Ontology annotations
Aspect: biological process
Evidence codes: IEA electronic annotation

Genes annotated directly (1):
- RB1 (RB transcriptional corepressor 1): involved in, IEA

Further genes annotated to more specific terms (13):
COLGALT1 DDR2 EFEMP2 EMILIN1 IER3IP1 IL6 MELTF NDRG4 PLAU PLAUR POPDC1 SMAD3 TNXB

GO term: positive regulation of extracellular matrix organization
Any process that activates or increases the frequency, rate or extent of extracellular matrix organization.
Identifier: GO:1903055
Synonyms: positive regulation of extracellular matrix organisation; up regulation of extracellular matrix organisation; up regulation of extracellular matrix organization; up-regulation of extracellular matrix organisation; up-regulation of extracellular matrix organization; upregulation of extracellular matrix organisation
Parent terms: is a positive regulation of cellular component organization; is a regulation of extracellular matrix organization
Regulates: positively regulates extracellular matrix organization
Child terms with annotated genes: positive regulation of extracellular matrix constituent secretion (1); positive regulation of extracellular matrix disassembly (5); positive regulation of extracellular matrix assembly (4); positive regulation of collagen fibril organization (4)
